# Shc4

Organism: Mus musculus
Source: miEAA, miRTarBase mature

microRNAs (7):
- mmu-miR-486b-5p
- mmu-miR-26a-5p
- mmu-miR-134-5p
- mmu-miR-486a-5p
- mmu-miR-324-3p
- mmu-miR-142a-3p
- mmu-miR-3473c
